# Taf3 (TATA-box binding protein associated factor 3)

Organism: Rattus norvegicus
Source: ChIP-Atlas target genes
Method: ChIP-seq peaks within 1 kb of the transcription start site, averaged over public experiments; at most 1,000 genes are listed

Genes ranked by mean peak score (467):
Gh1, Iffo1, Ctps2, LOC499565, Pfn1, LOC499584, Entpd5, Fcgr2a, Vezf1, Eif2b3, RT1-CE2, Ddx18, Tmem205, Ccdc159, Ctu1, Tmem120b, Sardh, RT1-N2, RT1-N1, Eloa2l, Pxmp4, Eif3c, Tmed6, Tmem170a, Aprt,
Ankrd23, Vom1r34, Vom1r39, Tapbpl, Zfand6, Cdyl, Otud7b, Tbc1d10b, Taar8a, Homez, Myadml2, Lrif1, Cyp4f4, Tmem160, Osbp, Ndufa2, Ik, Ercc3, Wasf2, Gpr108, Pwwp2a, Leng1, Des, Rab11b, Lrch4,
Cacnb2, Pex11a, LOC257642, C2h4orf46, 1700001E04Rikl, Etfdh, Ift122, Wrnip1, Ddx41, Cenps, Mob4, Met, Ankrd11, Rbm42, Rad54l, Dnaaf3, Paqr6, Dnpep, Chchd3, Cic, Eif2ak3, Lars1, Atp5mc1, Ppm1b, Amz2,
Alg14, Slbpl, Creb3l2, Cdc25c, Rbm4, Bsdc1, R3hdm1, Cops4, Tbcd, Klhl28, Cxxc1, Nup107, Ensa, Vmac, Ndufa11, Ep400, Tmx2, Med19, Mbd3, Psma2, Oxr1, Mrpl32, Hip1, Elp6, Cox18,
Spag7, Ift27, Ggps1, Tomm40l, Slc35b1, Gtse1, Cdv3, Cacybp, Bub3, Vcp, Serpini1, Ptbp1, Pdcd10, N4bp2l2, Desi2, Phb2, Hint2, Hdgfl2, Emg1, Men1, Gstm5, Ushbp1, Tvp23b, Ruvbl2, Rab40c,
Phb1, Hdac10, Gys1, Eloc, Dhx38, Crocc, Babam1, Tfb1m, Sptlc2, Slc25a44, Rab40b, Polr1e, Nbr1, Get3, Fdps, Brca1, Trim45, Slc25a19, Hbp1, Golgb1, Fbxo46, Cyth2, Oaz1, Napa, Mvb12a,
Eif2b2, Uvrag, Ugt1a2, Slc31a1, Airim, Hnrnpc, Cdca8, Ap2a1, Wdr19, Map3k11, Fh, Prcc, Ccnt1, Aldh6a1, Aktip, Agpat4, Magi3, Lrig2, Hsd17b12, Banp, Sf3b2, Nectin2, Khsrp, Kdm4b, Nrdc,
Dkc1, Ubn2, Ttc21b, Traf7, Supt20h, Prpf38a, Nphp3, Napsa, Msantd4, Mcm3, Map3k7cl, Hsbp1, Flad1, Faap24, Elp5, Ctdnep1, Clpb, Cep89, Arid4a, Abi1, Zfp317, Slc25a28, Sars2, Mrps12, Med26,
Cdc23, Bpgm, Ankrd55, Zcchc17, Trit1, Snrnp40, Kmt5c, Kdm4a, Dock6, Pgap2, Nup98, Nup50, Gbf1, Cnot3, Rps6ka2, Mcm10, Gucy1b1, G3bp1, Rpusd1, Chtf18, Mon1b, Gcsh, Crem, Vps35, Tyw1,
Orc6, Mxd4, Fdxr, Anp32e, Vrk3, RT1-CE7, RT1-CE11, Uqcr11, Trmt13, Snrpa, Selenom, Sass6, Rsu1, Actmap, Ndufb2, Ccng1, Zfp574, Timm21, Srgap2, Pnpla7, Ndufs8, Mtor, Mrpl41, Mrpl2, Med24,
Lman2, Klc4, Fam72a, Fam185a, Exoc1, Dad1, Coq8b, Cep43, Ccdc146, Adpgk, Zfp24, Ptpn22, Mmachc, Etf1, Ccdc163, Zdhhc12, Vipas39, Rps6ka5, Rab4b, Ints6, Dnajc18, Ahsa1, Tmigd3, Polr3gl, Incenp,
Arsk, Thoc1, Stt3a, Polr2e, Golph3l, Anapc5, Zfp143, Wbp1l, Ufm1, Ttf2, Trappc9, Nfatc2ip, Kat7, Hist3h2ba, E2f3, Cyld, Tsacc, Tor1aip1, Stip1, Smpd3, Creld2, Cct3, Cabyr, Alg12, Swi5,
Slc39a12, Rpl13a, Nup62, Nip7, Mospd3, Golga2, Cxcl10, Copz1, Cog8, Atf5, Wdfy2, Vcpip1, Pabpn1, Hscb, Chek2, Zdhhc16, Tpcn1, Sod3, Rnf4, Prpf4, Prmt5, Pank1, Man1b1, Kbtbd8, Hmgb2,
Ergic2, Cdc26, Cdc25a, Wipi1, Tepsin, Rfx1, Ndufaf8, Fam168a, Fam117a, Fam111a, Chkb, Atp5f1b, Vkorc1, Tomm40, Slc25a11, Rnf167, Dhx8, Agfg2, Slc25a42, Samhd1, Psma5, Edem2, Xab2, Vps26a, Usp8,
Sumf2, Sf1, Rbis, Pet100, Ngdn, Narf, Dbt, Ciao2a, Bicd2, Xrcc6, Strada, Sbds, Rimoc1, Mad2l1, Leprot, Got1, Dusp19, Desi1, Wdr18, Tmem212, Rpl27, Mrpl24, Etv4, Spag9, Pld1,
Parp6, Etfa, Dctpp1, Wwtr1, Srf, Tcerg1, Spetex2e, Spetex2d, Spetex2c, Spetex2a, Snw1, Rab22a, Pop7, Ncln, Mvk, Mesd, Gid8, Echdc3, Atf7, Ankrd54, Acadm, Trappc11, Tbc1d23, Rwdd4, Ralb,
Prrg2, Nosip, Spsb3, Psma3l, Psma3, Nubp2, Itsn1, Cryzl1, Zfp386, Tars1, C1h10orf88, Rab5b, Hexim2, Atosa, Ctdp1, Slc33a1, Or2n1i, Lix1l, L3mbtl2, Dact3, Wdpcp, Pc, Mdh1, Laptm4a, Arnt,
Rad23b, Pip5k1c, Peli1, H3f3b, Zfp503, Tbcb, Selenok, Rplp0, Polr2i, Mtr, Cbr3, Sfpq, Rab8a, Ppm1k, Nmt1, Lin37, Gjb4, Txndc9, Slc25a17, Raly, Prxl2b, Plppr2, Gpatch4, Eif5b, Zfp142,
Fhip1b, Bcs1l, Zfp455, Cd2bp2, Adnp2, Ubp1, Pfkfb4, Asl, Phf12, Cdc6, Tom1l2, Drc3, Dcaf4, Dph5, Cep112, Rrp9, Parp3
